Regulator (lncRNA or gene): TPT1-AS1 (TPT1 antisense RNA 1)
Species: Homo sapiens
Database: LncTarD

Positively regulated targets (2):
- CERNA2 (competing endogenous lncRNA 2 for microRNA let-7b): Epithelial ovarian cancer, ceRNA(miR-324-5p), cell proliferation(+);cell invasion(+);cell migration(+); PMID 30941821
- STMN1 (stathmin 1): Malignant glioma, ceRNA(miR--770-5p), cell proliferation(+);cell autophagy(-); PMID 31637705

Negatively regulated targets (2):
- miR-324-5p: Epithelial ovarian cancer, sponge, cell proliferation(+);cell invasion(+);cell migration(+); PMID 30941821
- miR-671-5p: Skin melanoma, cell proliferation(+);cell invasion(+);cell migration(+); PMID 33040829
